# GO0051496 positive regulation of stress fiber assembly

Organism: Rattus norvegicus
Source: miEAA, miRWalk GO mature

microRNAs (6):
rno-miR-25-3p, rno-miR-92b-3p, rno-miR-133b-3p, rno-miR-133a-3p, rno-miR-23b-3p, rno-miR-30c-5p
